orlistat
Homo sapiens, DSigDB

Evidence: text mining of abstracts

Genes named with it (14):
- BCL2 (BCL2 apoptosis regulator): PMID 22877747, 24349275, 24457957, 20038799, 24060750
- CASP3 (caspase 3): PMID 21723078, 22877747, 24349275, 24789255, 21406729, 24060750
- CCK (cholecystokinin): PMID 21525858, 19837920, 19837920, 23950589, 21139060
- CNR1 (cannabinoid receptor 1): PMID 21785597, 21525858, 24996194, 23776234, 21994376, 20878765
- CSH1 (chorionic somatomammotropin hormone 1): PMID 22354549, 22553899, 21438711, 23259606, 24747066, 22970152
- GCG (glucagon): PMID 24905058, 24905058, 24905058, 24213310, 19837920, 19837920
- GINS1 (GINS complex subunit 1): PMID 20028024, 21332399, 20577697, 23601646, 20148945, 22485149
- HBB (hemoglobin subunit beta): PMID 20101008, 20463420, 21077943, 20683173, 22046219
- INS (insulin): PMID 23735004, 21701234, 24081320, 20339362, 21105456, 20569086
- LEP (leptin): PMID 24081320, 20569086, 22854419, 22524969, 23429301, 25061325
- LPL (lipoprotein lipase): PMID 20164355, 22843883, 21807615, 24234750, 20553815, 23597845
- PHETA1 (PH domain containing endocytic trafficking adaptor 1): PMID 23095026, 22063719, 20540997, 25083225, 23259606, 21238605
- PNPLA3 (patatin like domain 3, 1-acylglycerol-3-phosphate O-acyltransferase): PMID 24081320, 20569086, 22854419, 22524969, 21077943, 23805709
- SLC7A1 (solute carrier family 7 member 1): PMID 23329526, 22439437, 24678767, 22450777, 23716888, 24868532
